Gene list: Peptidase S54, rhomboid domain
Species: Homo sapiens
Database: Enrichr library InterPro Domains 2019
Set type: genes whose proteins contain a domain or belong to a family
Resource: https://www.ebi.ac.uk/interpro/

Genes (9):
PARL, RHBDL2, RHBDD3, RHBDD1, RHBDD2, RHBDF1, RHBDL3, RHBDL1, RHBDF2
